Organism: Mus musculus
Source: CellMarker 2.0
Tissue: Conjunctiva
Condition: normal

Marker genes (3):
- Cd28 (CD28 antigen): experiment (PMID 35361907)
- Ctla4 (cytotoxic T-lymphocyte-associated protein 4): experiment (PMID 35361907)
- Icos (inducible T cell co-stimulator): experiment (PMID 35361907)

Cell type: T cell, Conjunctiva
Cell Ontology: CL:0000084
Papers: Single-cell transcriptional profiling of murine conjunctival immune cells reveals distinct populations expressing homeostatic and regulatory genes. Mucosal immunology 2022 (PMID 35361907)
